Gene list: PMC11035723__F1
Species: Homo sapiens
Database: Harmonizome dataset PFOCR Pathway Figure Associations 2024
Description: Early dynamic changes to monocytes following major surgery are associated with subsequent infections (Pathway Figure Optical Character Recognition, )
Study: PMC11035723
Link: https://pfocr.wikipathways.org/figures/PMC11035723__F1.html
Set type: pathway
Association: protein-pathway associations extracted from figures in published literature
Measurement: association by literature curation

Genes (7):
- IL7R (interleukin 7 receptor)
- CD86 (CD86 molecule)
- CD28 (CD28 molecule)
- CTLA4 (cytotoxic T-lymphocyte associated protein 4)
- CD80 (CD80 molecule)
- CCR4 (C-C motif chemokine receptor 4)
- CCR2 (C-C motif chemokine receptor 2)
